GO Biological Process GeneRIF
Organism: Danio rerio
Source: FishEnrichr
Each entry lists genes linked to the term through PubMed papers that mention both.

regulation of locomotor rhythm (GO:1904059): aanat2, csnk1da, camk1gb, csnk1db, hcrt
regulation of lymphangiogenesis (GO:1901490): flt4, mafba, prox1a, svep1, sox18, vegfc, ccbe1, vegfd
regulation of lymphocyte differentiation (GO:0045619): il4, tet1, tet3, clint1a, irf7, pllp, il13
regulation of lymphocyte proliferation (GO:0050670): mcm2, foxn1, clint1a, ighz, pllp, tnfsf13b, ptger4a, gfi1ab
regulation of mRNA modification (GO:0090365): pou6f2, ube2ia, 192346, mecp2, agbl5, gtpbp3, agtpbp1, mboat4
regulation of mRNA processing (GO:0050684): qkib, qkia, qki2, rbm24a, nom1, rbm24b, rnpc3
regulation of mRNA stability (GO:0043488): dnmt1, cbfb, kif1b, hes6, hif1ab, uhrf1, pnrc2, runx3
regulation of macrophage differentiation (GO:0045649): csf3a, LOC101885606, spi1b, cyp26b1, sp7, ism1, irf8
regulation of meiotic cell cycle (GO:0051445): folr, npr2, ccnd1, gper1, irag2, mos
regulation of melanocyte differentiation (GO:0045634): kita, foxd3, smarca4a, oca2, tfap2a, mitfa, kitlga
regulation of membrane potential (GO:0042391): ptger3, cav1, hif1ab, myo1b, myo1cb, atp2b4
regulation of mitotic cell cycle (GO:0007346): dmbx1a, 192346, smad3b, smad3a, pmaip1, vsx2
regulation of muscle contraction (GO:0006937): jam2b, qkia, tpm3, mybpc2b, myh11a, tbx20
regulation of myelination (GO:0031641): adgrg1, gna13a, dync1h1, prnpa, gna12a, znf16l
regulation of neurogenesis (GO:0050767): kctd13, nes, sox3, sox2, fbl, rfng, sgca, rac3b
regulation of neuromuscular junction development (GO:1904396): 192346, atp2a1, dag1, snap25a, mecp2, dok7b, tmem41b
regulation of neuron apoptotic process (GO:0043523): trim69, her4.2, jun, hdac3, msrb3, slc26a2, dtx4a
regulation of neuron differentiation (GO:0045664): dre-mir-183, nes, pth4, tet2, tet3, sox3, lef1, sox2
regulation of oligodendrocyte progenitor proliferation (GO:0070445): sox10, pes1, adgrg1, nf1a, gna13a, gna12a, nf1b, fbxw7
regulation of organ growth (GO:0046620): kctd13, spaw, cldn5a, klf8, brca2
regulation of polarized epithelial cell differentiation (GO:0030860): 114379, tbx2b, clint1a, pllp, hand2
regulation of protein ADP-ribosylation (GO:0010835): vangl2, arl13b, eef2, arf5, arl6, cep131, bbs4, arl6ip1
regulation of protein glycosylation (GO:0060049): galnt3, cad, trappc11, nfe2l2a, pmm2, panx1a, clrn1, tspan36
regulation of protein kinase activity (GO:0045859): mir34a, lurap1, 192346, gsk3ab, dvl2, yap1, cers2b
regulation of protein stability (GO:0031647): mdm2, cbfb, kif1b, hif1ab, yap1, pnrc2, runx3, tp53
regulation of protein tyrosine kinase activity (GO:0061097): lurap1, isl2a, mafba, vegfaa, dvl2, rbpja, vegfc, kdr
regulation of proteolysis (GO:0030162): ccdc136b, trim63a, cbl, pappa2, foxo1a, ppp3ca
regulation of pteridine metabolic process (GO:0042068): aldh1l1, cebpa, mthfd1b, plk1, mycbp2, gphna, mthfd1a, cry4
regulation of reactive oxygen species biosynthetic process (GO:1903426): dre-mir-722, nfe2l2a, rac2, prdx1, hdac6, klf9
regulation of reactive oxygen species metabolic process (GO:2000377): dre-mir-722, nfe2l2a, rac2, prdx1, hdac6, klf9
regulation of response to endoplasmic reticulum stress (GO:1905897): tp63, iars1, nfe2l2a, pmm2, zar1, amfra, tars1, creb3l2
regulation of response to oxidative stress (GO:1902882): pmm2, prdx1, hdac6, nfe2l2a
regulation of retinal ganglion cell axon guidance (GO:0090259): cyfip2, ptk2ab, sema3d, cxcl12a, nrp1a
regulation of retinoic acid biosynthetic process (GO:1900052): tbx2b, cyp26b1, stat6, prune2, tbx2a, tbk1
regulation of sarcomere organization (GO:0060297): ttn.1, naca, dag1, smyd1a, hspb1, fermt2, smyd1b, dmd
regulation of sensory perception of pain (GO:0051930): asic4b, asic4a, asic2, asic1c, asic1b, asic1a
regulation of signal transduction (GO:0009966): 192346, wnt4, cxcl12a, foxi1, snai1b
regulation of signaling receptor activity (GO:0010469): ptger3, mir27b, npr2, 192346, lrh1, cbfb, gper1, runx3
regulation of skeletal muscle cell proliferation (GO:0014857): ambra1a, sema4d, ddx27, six1b, ambra1b, smad4a, asb11
regulation of skeletal muscle tissue regeneration (GO:0043416): ube4b, mylpfa, ddx27, smad4a, asb11
